ZNF576 (zinc finger protein 576)
Homo sapiens, ChEA3 tissue library, pancreas

Content: genes co-expressed with the factor in samples of this tissue

Co-expressed genes (300):
ANAPC11, NDUFB6, FMC1, RPP21, FDX2, CHCHD5, ATOX1, POLR2F, UQCC2, NDUFS6, MRPL53, SMIM26, MRPL54, NDUFA2, TIMM13, DMAC1, HIGD2A, UQCR10, LAMTOR4, PSENEN, PIN4, MRPL27, SRA1, TRAPPC2B, MICOS13,
MRPL14, RBX1, DCTN3, NDUFB2, COX5B, WDR83OS, CMC1, ATP6V1F, MRPL34, COMMD1, UQCR11, DGUOK, NBDY, HSCB, C19orf53, NDUFAF3, COX6B1, DNAJC19, LSM7, COA3, BOLA3, ZBED11, POLR2J, RNF7, POLR2I,
MRPL57, CUTA, NDUFA7, ISCA2, DYNLT2B, COMMD5, COX7A2, COA5, MTLN, ACYP2, SWI5, ATP5PF, NDUFB4, NFU1, NDUFB7, COPS9, SS18L2, NDUFB11, RPP25L, SPCS1, ARMCX7P, TMA7, ANKRD39, SWSAP1, SEC61B,
CHCHD1, RP11-195F19.5, PTRHD1, B9D1, COX6C, TRAPPC2L, SNU13, UQCRQ, ZSWIM7, FAM229B, DDT, NDUFA8, MRPS18C, MIEN1, MDP1, NDUFA11, DPY30, NDUFA12, KGD4, OCIAD2, SPACA9, HINT1, NDUFAF2, DEMA1, IFT43,
LSM3, PTS, NAA38, TMEM18, TIMM8B, PLGRKT, ATPAF2, UQCC5, UXT, HMGN3, MRPS33, MRPL22, PIGP, SMIM11, SMDT1, MICOS10, DYNLT1, MRPS11, LAMTOR2, COX14, SF3B5, ZNG1B, MRPS21, NDUFAB1, MED10,
TMEM60, ZNF830, LENG1, POP5, LAMTOR5, NDUFC1, TMEM42, COX17, MRPL21, MTHFS, TMEM208, CIAO2B, NDUFB8, AKIP1, RP11-49K24.6, HDDC2, PEX39, MPLKIP, CISD1, ZNF706, SLC25A26, MRPL55, MED11, RPA3, PET100,
SERF1A, TXNDC17, AAMDC, MTRES1, CCDC167, RNASEH2C, MRPS24, TRAPPC6A, C19orf73, MGMT, SEM1, CDC26, SRI, NDUFC2, TRAPPC4, IMMP1L, FAM162A, MRPL40, SELENOM, NOP10, NDUFB5, CKLF, NEDD8, TRMT112, SELENOH,
SRP19, TSTD3P, LSM1, EXOSC4, RSPH9, C1orf50, RABAC1, IAH1, SURF2, MORN2, UQCC3, TOMM6, C12orf57, SMIM20, TOMM7, METTL5, TM2D1, GADD45GIP1, SERF1B, CISD3, ACYP1, COX16, NDUFS4, NDUFV2, SMIM29,
NDUFB9, ENY2, RANGRF, VPS29, SIVA1, TMEM35B, ARL16, DNPH1, YBEY, COMMD3, DYNLL1, RPL26L1, TMEM11, DPCD, RPS14, AP2S1, CTD-2290C23.1, GTF2A2, ORMDL2, TCEAL1, PCBD1, TMEM223, ATRAID, BLOC1S1, HIKESHI,
IDNK, CHCHD7, TMEM258, KIF9, PHPT1, PIGBOS1, RP11-193E15.4, GTF3C6, HPF1, TIMM17B, DAPL1, NDUFB10, IFT25, VKORC1, COX4I1, NUDCD2, DGCR6, CNPY2, ELOB, SAP18, RNF181, MEA1, C8orf76, HSPB9, PFDN2,
MRPS28, IMMP2L, KRT10-AS1, MCEE, PAFAH1B3, LSM10, JAGN1, CIMIP2A, LIPT1, POP7, SMIM19, RP11-10D7.5, MTX2, LRRC74BNL, TIMM10, AC027612.6, TMEM147, RP11-434D12.1, WASHC3, MRPL52, DDTL, POLR2L, CCDC12, SNAPC5, HINT2,
METTL23, JOSD2, ELOF1, MRPL20, TEN1, STX8, UQCC4, PSMG2, TMEM14A, EDF1, RWDD1, DCXR, C11orf98, ST20, RP11-111F5.5, EXOSC1, COX8A, POLR3K, RPL32P34, ATP5MG, CEP15, CTC-260F20.3, MRPL43, GNG10, POLR2K
